# lung development

Organism: Homo sapiens
Source: Harmonizome dataset GO Biological Process Annotations 2023
Set type: biological process
Association: gene-biological process associations from curated gene annotations
Measurement: association by literature curation

The process whose specific outcome is the progression of the lung over time, from its formation to the mature structure. In all air-breathing vertebrates the lungs are developed from the ventral wall of the oesophagus as a pouch which divides into two sacs. In amphibians and many reptiles the lungs retain very nearly this primitive sac-like character, but in the higher forms the connection with the esophagus becomes elongated into the windpipe and the inner walls of the sacs become more and more divided, until, in the mammals, the air spaces become minutely divided into tubes ending in small air cells, in the walls of which the blood circulates in a fine network of capillaries. In mammals the lungs are more or less divided into lobes, and each lung occupies a separate cavity in the thorax. (Gene Ontology, GO_0030324)

Genes (34):
- POLR2D (RNA polymerase II subunit D)
- DNAAF1 (dynein axonemal assembly factor 1)
- RCAN3 (regulator of calcineurin 3)
- SOX11 (SRY-box transcription factor 11)
- WNT11 (Wnt family member 11)
- BMP4 (bone morphogenetic protein 4)
- CEBPA (CCAAT enhancer binding protein alpha)
- LOXL3 (lysyl oxidase like 3)
- FGF9 (fibroblast growth factor 9)
- NPHP3 (nephrocystin 3)
- CCDC40 (coiled-coil domain 40 molecular ruler complex subunit)
- ERRFI1 (ERBB receptor feedback inhibitor 1)
- FGFR2 (fibroblast growth factor receptor 2)
- BAG6 (BAG cochaperone 6)
- TCF21 (transcription factor 21)
- GLI2 (GLI family zinc finger 2)
- SHH (sonic hedgehog signaling molecule)
- FOXJ1 (forkhead box J1)
- PHF14 (PHD finger protein 14)
- CCDC39 (coiled-coil domain 39 molecular ruler complex subunit)
- NKX2-1 (NK2 homeobox 1)
- PDPN (podoplanin)
- WNT7B (Wnt family member 7B)
- FOXF1 (forkhead box F1)
- ITGA3 (integrin subunit alpha 3)
- VEGFA (vascular endothelial growth factor A)
- FGF10 (fibroblast growth factor 10)
- CHI3L1 (chitinase 3 like 1)
- PKD1 (polycystin 1, transient receptor potential channel interacting)
- ABCA3 (ATP binding cassette subfamily A member 3)
- STRA6 (signaling receptor and transporter of retinol STRA6)
- ZIC3 (Zic family zinc finger 3)
- PROX1 (prospero homeobox 1)
- FGF7 (fibroblast growth factor 7)

Link: http://amigo.geneontology.org/amigo/term/GO_0030324
